GTF2F1 (general transcription factor IIF subunit 1)
Homo sapiens, KEA3, PhosphoSitePlus 2021 library

Content: substrates from PhosphoSitePlus

Substrates (2):
- GTF2F1 (general transcription factor IIF subunit 1)
- RARG (retinoic acid receptor gamma)
